Cell type: Caps, NA
Species: Mus musculus
Database: singleCellBase
Papers: TGFbeta-blockade uncovers stromal plasticity in tumors by revealing the existence of a subset of interferon-licensed fibroblasts
Tissue: NA

Markers, PMID 33298926 (1):
- Fap (fibroblast activation protein)
